Set: MYB 21317192 ChIP-Seq ERMYB Mouse
Species: Mus musculus
Database: Enrichr library ChEA 2022
Study: PMID:21317192
Set type: target genes near binding peaks of a transcription factor in ChIP experiments
Resource: https://maayanlab.cloud/chea3/

Genes (767):
Set, P2rx3, Lbr, Stk17b, Qrsl1, Il17ra, Ssna1, Zfand6, Helb, Phlda1, Bag5, Thbs1, Ndufs7, Sema4b, Ncapd3, Pa2g4, Mcl1, Ppfibp1, Prps1, Mrpl45, Fxyd5, Srd5a3, Arid1a, Dgkg, Ttpal,
Flna, Tmem107, Chd9, Gpt2, Vgll4, Nap1l4, Bcr, Stap1, Gng10, Gpr107, Tpcn2, Bcl2l13, Il33, Abcc4, Plekhb1, Stk3, Snx10, Nup210, Runx1, Tacc1, Slc39a8, Evpl, Dtnbp1, Rbm38, Ssr1,
Zfp36l1, Muc13, Pabpc1l, Rilpl2, Acly, Cd84, Sltm, Rreb1, Lrrk2, Prkab1, Socs2, Ampd3, Eef2k, Mospd1, Ptpn1, Swap70, Fut8, Men1, Elavl2, Vdac1, Etfb, Il1rap, Slc29a1, Cdyl2, Stbd1,
Mrps6, Bid, Clic4, Slc22a4, Lpp, Rhbdf2, Stxbp5, Polr1e, B4galnt1, Ep400, Extl2, Ostf1, Ciapin1, Aoah, Ubl3, Frrs1, Nfe2, Jdp2, Emp1, Trafd1, Grb14, Ramp1, Cd274, Kcnab2, Slc7a6,
Gpn3, Myo9b, Wasf2, Fnbp1l, Abcd2, Pcyox1l, Shroom2, Usp32, Rnd3, Zfp36, Bud13, Pter, Tsc22d2, Ptpn6, Eea1, Gabbr1, Pmp22, Atxn10, Josd1, Slpi, Pkn1, Emp3, Rapgef1, Arhgef10l, Abhd11,
Por, Cdc37l1, Mreg, Tcf4, Prpf19, Pi16, Ifngr1, Igf1r, Sell, Pitpna, Lhfpl2, Def6, Prnp, Rbm43, Ctsg, Slc35c1, Homer1, Micall1, Pcgf5, Gapt, Rtn4, Casp3, Cdk6, Ing4, Tmem39a,
Wipi1, Tbc1d23, Tsen2, Klf5, Cdc5l, Smc3, Zfyve27, Mcph1, Polg, Sav1, Rgl1, Oxr1, Usp2, Gfi1, Ghr, Pdcd4, Tdrd3, Kif13b, Gata3, Pecam1, B3gnt7, Bloc1s2, Cmtm7, Fgd4, Rsad2,
Zfp1, Rhob, Nfatc1, Tmem97, Mrps35, Ssr2, Brdt, Supv3l1, Mpp1, Rfx5, Casp8, Fam3c, Nfkbid, Gbe1, Impdh1, Wsb1, Pabpc1, Dusp1, Neu1, Ppid, Nfkbiz, Prex1, Eif4e3, Fbxo33, Gstm1,
Traf1, Irf1, Samhd1, Rap1b, Srp68, Rbms1, Slmap, Jazf1, Gpx4, Ube2g1, Acad9, Trpv2, Plcg2, Pik3ip1, Xpr1, Rab27a, Btg1, Nfic, Osbpl2, Cited2, Hmgb1, Map2k3, Rab8b, Atp6v1c1, Nsmce2,
Ifi30, Umps, Tmem108, Mocos, Sh3kbp1, Fgd2, Tshr, Dusp6, Mfsd6, Samsn1, Dach1, Plcl2, Dedd2, Irf2, Ralbp1, Mfap3l, Ctsk, Smurf1, Acot7, Lmna, Tmsb10, Alox5ap, Ppm1h, Grhpr, Abhd14a,
Map1lc3b, Msh6, Mdn1, Trim45, Ikzf1, Stat1, Sqstm1, Tk1, Polr2i, Cdca7l, Elovl5, Tob2, Slc25a39, Arhgap15, Csnk1e, Limk1, Zbtb8a, Itch, S100a10, Srm, Il1r2, Rhoj, Mapkapk3, Prdm2, Klhdc4,
Ptk2b, Cd33, Ilf3, Myc, Map4k4, Bank1, Sirpa, Exosc6, Klf13, Znfx1, Nav1, Pld1, Dtx4, Metap2, Fas, Ppp1r12a, Osbpl9, Ddx11, Ankrd13a, Nudc, Btd, Rab8a, Plaur, Rhog, Usp8,
Lfng, Tnfaip8, Sir2l1, Hpcal1, Sgk1, Tcp1, Man2a1, Hp1bp3, B3galt1, Treml1, Lcp2, Gcnt2, Sap130, Tob1, Gripap1, Egln3, Pcp4l1, Mkrn1, Vrk1, Kctd12, Gsto1, Ccl5, Gnl3, Bag3, Bcl6,
Foxo3, Apbb1ip, Abhd5, Setx, Mat2a, Tbxas1, Fbxo9, Serbp1, Nadk, Diablo, Acvr1b, Midn, Frmd6, Uba5, Pla2g12a, Nfkb1, Egln1, Clec4d, Sh2b1, Gclm, Dio2, Gtsf1l, Idh1, Arrb1, Itgal,
Ttc39b, Hsph1, Katnal1, Ubxn8, Rhbdd2, Gnptab, Pfkp, Ercc3, Arsb, Hsd17b11, Aqp11, Adipor2, Actn4, Nudt21, Zranb2, Rac1, Rnf181, Bace1, Hebp1, Klf7, Psen2, Fndc3b, Anapc1, Zdhhc6, Rragc,
Gzf1, Mgst2, Prg3, Schip1, Tns3, Slc46a1, Klhl25, Cep78, L3mbtl2, Bmp2k, Vopp1, Pip5k1b, Dip2c, Coq9, Prkch, Fbxo4, Sec24b, Mxi1, Mettl8, Gtf3c4, Asnsd1, Ppp1r14c, Fam110a, Aprt, Pdk1,
Tulp4, Shisa2, Esd, Ccdc28b, Btbd9, Dnmbp, Coq2, Ccdc57, Plekhm2, Tmx4, Slc27a3, Lpin1, Mcm6, Stc2, Tbl1x, Fam20c, Cr1l, Cdk5r1, Ncf2, Il12rb2, Lcp1, Mitf, Bach1, Crlf3, Usp6nl,
Ppp3ca, Tbl2, Slc29a2, Fmo5, Nt5e, Glrx, Jak2, Sertad2, Frs2, Mknk2, Gnai2, Med7, Xbp1, Rab11fip5, Ate1, Mthfd1l, Dhrs11, Gng12, Gsn, Tmem154, Myo1f, Lilrb4a, Tbc1d1, Slc25a26, Rsu1,
Trio, Bcl2, Coil, Slc20a2, Dusp16, Synj2, Agps, Sema3c, Pkp4, Mgll, Amdhd2, Nub1, Nod1, Zeb2, Icam2, Ccdc158, Nin, Strbp, Chd7, Ulk2, Calm3, Scarb1, Ranbp9, Agl, Pafah2,
Pstpip2, Nudt4, Plekho2, Cd93, Uck2, Pygl, Gfpt2, Cntf, Cd69, Srpk2, Mrpl12, Snx25, Nfil3, Dtymk, Baz1a, Tle6, Plek, Ranbp2, Ola1, B4galt1, Adcy9, Trim27, Thbd, Plin2, Ppard,
Megf10, Sub1, St8sia4, Stk24, Plscr1, Daglb, Cox18, Trmt112, Ankrd28, Lrrc8d, Relt, Vamp5, Svil, Cpn1, Eeig2, Id1, Rab3d, Flot1, Zdhhc20, Sumo3, Dck, Nup205, Klf9, Smox, G6pc3,
Lrp4, Eif3l, Asb3, Nkrf, Chchd7, Raf1, Etv5, Pde6d, Plp2, Lyar, Timm9, Gtsf1, Fam110c, Mki67, Acbd6, Glipr1, Emilin2, Pef1, Lypd6b, Ifngr2, Ndufaf3, Plac8, Tbc1d22a, Hdc, Eif2s2,
Calm1, Dazap1, Larp1, Iffo2, Pik3c3, Fxr1, Ttc9c, Rbbp7, Nos2, Otud4, Snx11, Vamp8, Gpr160, Smap2, Spata13, Cenpp, Sgms2, Hspa8, Tex2, Anp32e, Vcl, Snrpf, Edc4, Haao, Klf3,
B4galt6, Pik3cb, Atp10d, Kctd1, Malt1, Cxcr4, Blvrb, Rpia, Rad54b, Gpr65, Stab1, Dock11, Tec, Selp, Ndel1, Arfgap3, Rmnd5b, Ap3s1, Nt5dc2, Nasp, Ptrh2, Rnf7, Mgat5, Pbx4, Appl1,
Hsd11b1, Sertad1, Dok3, Cebpb, Rptor, Mettl6, Entpd4, Cdc42ep3, Vcan, St7, Slc25a37, Hmgxb3, Acsl1, Olfml2b, Anln, Med26, Calm2, Snx9, Tbc1d9b, Tnfrsf1b, Atg9b, Psmg1, Lgals8, Slc25a24, Iqsec1,
Nek8, Clip2, Slc24a3, Mcf2l, Samd9l, G3bp1, Pde10a, Ccnd3, Ptpn12, Sntb2, Atp6v1a, Bcl2l11, Il15ra, Bbs2, Tcf7, Vcam1, Il13ra1, Ammecr1l, Fmnl1, Myh9, Dclre1b, Sec14l1, Blm, Pfkl, Cap1,
Hdac4, Rpl31, Dut, Arhgap24, Mical1, Sipa1l1, Csf1, Ms4a3, Brpf1, Itpr1, Ier3, Palm, Ddit3, Bcl11b, Gfi1b, Pram1, Plekha2, Slc25a33, Fbxo28, Klf6, Zyx, Pnpla8, Sdcbp, Lpin2, Osm,
Ptbp1, Tcf7l2, N4bp1, Myo1d, Fgr, Pex10, Rfx2, Clrn3, Sort1, Rab37, Ptgs1, Junb, Cldn11, Papss2, Hsp90aa1, Rasgrp2, Il12a, Plxdc1, Notch1, Fkbp5, Gtpbp4, Aldh3a2, Lmbr1, Anp32a, Zbtb44,
Ube2h, Slc7a11, Slc38a12, Parp8, Slc2a9, Hspa2, Lrrfip1, Plekhf2, DYNLT1, Prps1l1, Dnajc21, Thoc5, Tial1, Il31ra, Fhod1, Rrm2, Alas1, Alcam, Mpo, Mbp, Itga4, Mapk3, Ahcyl2, Wipf1, P2ry1,
Pfn2, Rap1gap, Glipr2, Vamp3, Daam1, Stac2, Amigo2, Tmem63a, Map3k3, Zbed4, Mocs2, Maml2, Plekhb2, Dnajb9, Mgat4a, Dab2ip, Gstt4, Ptch1, Ndufaf4, Rhou, Slc7a5, Gria3, Nedd9, Ergic2, Serpinb2,
Cdca4, Xdh, Apaf1, Degs1, Capn2, Hbp1, Rab3gap2, Nostrin, Unk, Adora2b, Snx24, Slc38a2, Srgn, Rit1, Gtf3c6, Tmem120a, B9d2
